Organism: Caenorhabditis elegans
Source: WormEnrichr library Coexpression Predicted GO Biological Process 2018
Set type: genes predicted for the term from their co-expression with genes already linked to it

Genes (139):
exos-4.2 dkc-1 met-2 prmt-5 npp-6 rad-50 Y45F10D.7 pro-1 spd-5 ints-2 ZK973.1 drp-1 ZK1127.5 Y41C4A.9 mre-11 nprl-3 apc-17 mtrf-1L prg-1 nsun-5 F52C12.2 htp-3 pgs-1 dog-1 coh-4
gro-1 him-17 algn-8 Y53C12B.1 nol-9 parg-1 scc-1 K10C3.5 K05C4.5 tim-1 cku-70 mtcu-1 hira-1 vars-1 parn-1 cas-2 dna-2 erl-1 zyg-9 trr-1 fcd-2 pold-1 mlst-8 ego-1 jmjd-1.2
shq-1 ddb-1 puf-8 vps-18 Y48B6A.13 klp-19 gly-14 R05D3.12 prde-1 npp-10 elpc-1 xpf-1 ztf-8 vps-51 such-1 mog-7 sart-3 toe-1 nos-1 apc-1 drh-3 fzo-1 usp-46 F52C6.3 npp-21
msh-6 metl-1 tbck-1 mut-14 sin-3 rha-2 prp-18 mtr-4 him-1 got-2.1 exo-1 nmy-2 rbd-1 Y48C3A.20 hpr-17 sir-2.4 npp-15 cep-1 K12D12.5 tbcd-1 nfx-1 polq-1 smgl-2 atl-1 tpp-2
pole-1 gon-4 aspm-1 catp-6 bmk-1 acl-11 smg-3 K02F3.12 B0024.11 fan-1 smc-4 msh-5 F26F2.7 mut-7 aap-1 rrf-3 rod-1 exos-9 dis-3 glp-1 clk-2 nol-10 exo-3 eri-1 spr-5
sdha-2 cdk-11.1 C17G10.1 msh-2 nud-1 nrde-1 rtel-1 wrn-1 coh-3 F56D2.2 thoc-2 cua-1 puf-12 sep-1

Set: RNA methylation (GO:0001510)
